KDM2B (lysine demethylase 2B)
Homo sapiens, ChEA3 tissue library, skin

Content: genes co-expressed with the factor in samples of this tissue

Co-expressed genes (300):
NAP1L2, P2RY1, PPM1B, PANK1, MBTD1, ZNF273, AXIN2, SRSF2, H3-3A, LSM14A, PPP4R3A, SIAH1, HIPK1, CH507-9B2.9, HESX1, ZBTB18, CD1A, NPY1R, ID4, MKRN1, YTHDF2, OTUD7A, GLB1L3, BCL11B, SH3BP2,
CLDN8, UBE4B, PCMTD1, ANKRD46, CD1E, RP11-569G9.7, CCDC152, YTHDC1, GLCCI1, CD9, RP11-35D5.4, XK, TRA2A, OTUD1, GATM, PHYHIPL, BTC, RAB14, GIPC2, TFAP2C, GCH1, RALA, AADACL2, MYB, LRIG2,
GJA1, AC025335.1, TSPAN13, SRRM1, PDCD4, ZFAND6, TRIT1, VANGL2, ZNF711, KIF21A, NPTN, RAB6A, RTN1, TMPRSS11GP, CLPX, HAL, TET3, CDX4, MAT2B, MMD, PPP1R2, USP6, TNFRSF13C, LRRC1, CLCN3,
MAF, CA13, AUTS2, ARGLU1, KMT2E, MRFAP1L1, ARHGEF35, LDLRAD3, NEBL, SLC22A3, SLC19A2, PREPL, ZC2HC1A, FBXW7, ENDOU, YTHDF1, C11orf71, GRIP1, SPAG16, RNF149, UVSSA, CTD-2287O16.1, POLR2M, RMND5A, CNTNAP3B,
PTMA, OARD1, P2RY14, CLEC2A, FAM135A, SS18L1, HEY2, ZNF418, MAP4K5, GCA, CLINT1, CDC37L1, GLTP, REEP1, NAB1, BRWD3, DNAJB6, RAB1A, PPP6C, FAM153B, UNC5CL, SLC15A1, AK4, STK24, HNRNPA0,
NHLH2, SLC22A5, RALYL, ZNF677, CPEB2, MYLK4, KLRF2, FGFR2, FAM153A, BMP7, BPIFC, TUSC1, SLC28A3, DLG2, RAB3D, DLG5, MPP7, CUL4A, RERGL, AFF1, GTF2IP1, N4BP2L1, CNTD1, CCL15-CCL14, MEAF6,
UBE2E2, PHF10, PCDHB4, SMNDC1, PSMD5, ZBTB43, RPL23, TPRG1, CHPT1, NMNAT3, LRIT2, OR7E28P, PLA2G4D, L3MBTL4, PLEKHF2, CPEB3, ALG13, CTDSPL2, SPRY1, YPEL2, C2orf69, WIF1, MAFB, CDC42SE2, RABL2A,
PLEKHA1, ETV3, ZRANB2, REST, MTHFD2L, YTHDC2, PTPRO, ZNF548, SHTN1, CTNNBIP1, PRRC1, ARHGAP12, GABARAPL2, NDUFA5, MTATP6P26, NMU, CLCN4, ZNF431, BCL11A, KRT77, VBP1, SMARCAD1, GAN, ITM2A, CYYR1,
GRHL2, TTC32, ACADL, COIL, LRRC8B, PPP1R14C, TNFRSF11A, TNFRSF19, FOXQ1, ANGPTL5, EGLN1, TANC1, ANKRD62P1, AFTPH, PTGDR, DYNC1LI2, ZFP14, GPBP1L1, H3-3B, HYCC2, MAP3K1, FAM76B, KLRA1P, CNOT6, EIF4E,
PAQR3, TUFT1, SORD, HNRNPH1, ADSS2, RCOR3, CTD-2290C23.1, IQANK1, C1orf210, PROM2, AL928654.7, CHRFAM7A, PEX11B, SRGAP2C, RP11-203I16.7, HECA, UBP1, INSYN2A, SNIP1, VPS36, RUNDC3B, ELAVL4, KLF5, OCLN, PPM1L,
EPPK1, PIK3C2B, LRATD1, CLEC5A, GDPD2, RTN3, SMIM14, RAB2B, SLC49A4, MTND5P26, MANSC1, CCL14, GAL3ST4, GALNT1, SERPINB13, TAF1, CLDN16, PARD6B, RP11-452N17.1, TAF4, PUS7, RETREG1, TAPT1, RAB40B, NCCRP1,
TFAP2A, MOB1B, CHSY1, RNF38, MAL2, SMIM13, PCF11, IL22RA2, SIPA1L3, IL33, FAM221A, C5orf46, USP32P1, ATAD2B, ZNF550, AC005251.3, MIER3, ABHD17B, FEM1B, PPP3CB, MSL2, TRAPPC6B, HOOK1, ATF7IP, SUDS3
